Organism: Homo sapiens
Source: TFLink, small-scale evidence

Targets (4):
- BUB1B (BUB1 mitotic checkpoint serine/threonine kinase B): chromatin immunoprecipitation assay, inferred by curator [GTRD, ReMap, TRRUST]; PMID 17478512, 29087512, 29126285, 27924024
- ESCO2 (establishment of sister chromatid cohesion N-acetyltransferase 2): chromatin immunoprecipitation assay, electrophoretic mobility shift assay, inferred by curator [GTRD, HTRI, TRRUST]; PMID 22900683, 29087512, 27924024, 20116366
- TALDO1 (transaldolase 1): chromatin immunoprecipitation assay, inferred by curator [GTRD, ReMap, TRRUST]; PMID 14702349, 29087512, 29126285, 27924024
- PCYT1A (phosphate cytidylyltransferase 1A, choline): chromatin immunoprecipitation assay, inferred by curator [GTRD, ReMap, TRRUST]; PMID 14702349, 29087512, 29126285, 27924024

Transcription factor: ZNF143 (zinc finger protein 143)
